Organism: Homo sapiens
Source: Harmonizome dataset GeneSigDB Published Gene Signatures
Set type: PubMedID
Association: gene-PubMedID associations by PubMedID of publication reporting gene signature
Measurement: association by data aggregation

Genes (51):
- ADAM15 (ADAM metallopeptidase domain 15)
- AGPAT2 (1-acylglycerol-3-phosphate O-acyltransferase 2)
- ALDH1L1 (aldehyde dehydrogenase 1 family member L1)
- ALG3 (ALG3 alpha-1,3- mannosyltransferase)
- AQP3 (aquaporin 3 (Gill blood group))
- ATP2A2 (ATPase sarcoplasmic/endoplasmic reticulum Ca2+ transporting 2)
- BCAP31 (B cell receptor associated protein 31)
- CASP7 (caspase 7)
- CFHR4 (complement factor H related 4)
- CFI (complement factor I)
- CTRL (chymotrypsin like)
- DAZL (deleted in azoospermia like)
- DPY19L1 (dpy-19 like C-mannosyltransferase 1)
- GANAB (glucosidase II alpha subunit)
- GLDC (glycine decarboxylase)
- GPAA1 (glycosylphosphatidylinositol anchor attachment 1)
- GPI (glucose-6-phosphate isomerase)
- GTF3C1 (general transcription factor IIIC subunit 1)
- GUSB (glucuronidase beta)
- GZMA (granzyme A)
- HSPA4L (heat shock protein family A (Hsp70) member 4 like)
- IL10 (interleukin 10)
- IL2RB (interleukin 2 receptor subunit beta)
- ILF3 (interleukin enhancer binding factor 3)
- IQGAP2 (IQ motif containing GTPase activating protein 2)
- IRF4 (interferon regulatory factor 4)
- LDLR (low density lipoprotein receptor)
- LTA4H (leukotriene A4 hydrolase)
- MIR1226 (microRNA 1226)
- MUC1 (mucin 1, cell surface associated)
- NCOR2 (nuclear receptor corepressor 2)
- NFIB (nuclear factor I B)
- P4HA1 (prolyl 4-hydroxylase subunit alpha 1)
- PAM (peptidylglycine alpha-amidating monooxygenase)
- PLOD1 (procollagen-lysine,2-oxoglutarate 5-dioxygenase 1)
- PLPP3 (phospholipid phosphatase 3)
- PRDM1 (PR/SET domain 1)
- PTP4A3 (protein tyrosine phosphatase 4A3)
- RABGGTA (Rab geranylgeranyltransferase subunit alpha)
- RPN2 (ribophorin II)
- SELPLG (selectin P ligand)
- SNORA48 (small nucleolar RNA, H/ACA box 48)
- SRGAP2 (SLIT-ROBO Rho GTPase activating protein 2)
- SULT1A4 (sulfotransferase family 1A member 4)
- TFPI (tissue factor pathway inhibitor)
- TNFRSF8 (TNF receptor superfamily member 8)
- TPO (thyroid peroxidase)
- VARS1 (valyl-tRNA synthetase 1)
- VDR (vitamin D receptor)
- VEGFA (vascular endothelial growth factor A)
- ZMYM3 (zinc finger MYM-type containing 3)

Gene list: 12531789-TableS1a
Study: PMID:12531789
Link: http://genesigdb.org/genesigdb/signaturedetail.jsp?signatureId=12531789-TableS1a
